# body wall muscle physiology variant WBPhenotype:0001292

Organism: Caenorhabditis elegans
Source: WormEnrichr library Phenotypes WormBase 2018
Set type: genes associated with a phenotype

Genes (13):
unc-54, unc-45, pry-1, lin-17, unc-60, pop-1, axl-1, lit-1, bar-1, dsh-2, unc-94, unc-15, egl-20
